Disease: platelet storage pool deficiency
Species: Homo sapiens
Database: GenCC gene-disease validity submissions
Identifier: MONDO:0008495

Genes (1):
- GFI1B (growth factor independent 1B transcriptional repressor): supportive (autosomal dominant, Orphanet) PMID:28041820
